cel-miR-2220
Caenorhabditis elegans, TargetScan Worm 6.2

Method: predicted from conserved seed matches in 3' UTRs; 8mer sites are usually the strongest, then 7mer-m8 and 7mer-A1

Predicted targets with a conserved site (48):
- ddr-2 (Discoidin domain-containing receptor tyrosine kinase B)
- phosphofructokinase
- ets-9 (ETS domain-containing protein)
- ace-1 (Acetylcholinesterase 1)
- algn-12 (Dol-P-Man:Man(7)GlcNAc(2)-PP-Dol alpha-1,6-mannosyltransferase)
- unc-7 (Innexin;Innexin unc-7)
- mlt-8 (uncharacterized protein)
- R03G5.7
- nac-1 (Sodium-dependent low-affinity dicarboxylate transporter 1)
- F47C12.8 (SET domain-containing protein)
- col-185 (Nematode cuticle collagen N-terminal domain-containing protein)
- daf-12 (Nuclear hormone receptor HR3;Nuclear hormone receptor family member daf-12)
- F54E4.3 (DUF19 domain-containing protein)
- hlh-30 (Helix-loop-helix protein 30)
- F32B5.6 (BTB domain-containing protein;MIF4G domain-containing protein)
- vab-3 (Paired box protein 6 homolog)
- vit-6 (Vitellogenin-6)
- T01D1.4 (1,2-dihydroxy-3-keto-5-methylthiopentene dioxygenase homolog;putative inactive acireductone dioxygenase 1)
- F17H10.2 (MARVEL domain-containing protein;uncharacterized protein)
- sax-7 (Fibronectin type-III domain-containing protein;Neuroglian)
- gos-28 (Golgi SNAP receptor complex member 1)
- lgc-39 (Ligand-Gated ion Channel)
- lin-10 (Protein lin-10)
- T25D3.4 (Major facilitator superfamily (MFS) profile domain-containing protein)
- C30G12.4 (uncharacterized protein)
- gld-4 (Poly(A) RNA polymerase gld-4)
- cah-1 (Alpha-carbonic anhydrase domain-containing protein;Putative carbonic anhydrase-like protein 1)
- T11F9.8
- gpla-1 (Bursicon)
- sre-18 (Serpentine Receptor, class E (Epsilon))
- ttr-33 (Transthyretin-like protein 33)
- myo-2 (Myosin-2)
- sto-6 (Band 7 domain-containing protein)
- acr-3 (Acetylcholine receptor subunit beta-type acr-3)
- mbk-2 (Dual specificity tyrosine-phosphorylation-regulated kinase mbk-2)
- unc-18 (Acetylcholine regulator unc-18)
- noca-1 (Non-centrosomal microtubule array protein 1)
- pugs-6 (BPTI/Kunitz inhibitor domain-containing protein)
- phosphorylase
- F43D2.6 (uncharacterized protein)
- snr-5 (putative small nuclear ribonucleoprotein F)
- F35H12.6 (Movement protein)
- orc-2 (Origin recognition complex subunit 2)
- nhr-137 (NR LBD domain-containing protein;Nuclear receptor)
- gyg-1 (Glycogenin-1)
- acy-1 (adenylate cyclase)
- dgk-5 (Diacylglycerol kinase;Putative diacylglycerol kinase K06A1.6)
- egl-3 (Neuroendocrine convertase 2)
